GO term: phosphatidylethanolamine binding
Species: Rattus norvegicus
Database: Gene Ontology annotations
Description: Binding to a phosphatidylethanolamine, a class of glycerophospholipids in which a phosphatidyl group is esterified to the hydroxyl group of ethanolamine.
Identifier: GO:0008429
Parent terms: is a phospholipid binding
Aspect: molecular function
Evidence codes: IBA biological aspect of ancestor; IDA direct assay; IEA electronic annotation; ISO sequence orthology; ISS sequence or structural similarity

Genes annotated directly (7):
- Nf1 (neurofibromin 1): enables, ISS; ISO
- Anxa11 (annexin A11): enables, IEA; ISO
- Mfge8 (milk fat globule EGF and factor V/VIII domain containing): enables, ISO
- Cd300a (Cd300a molecule): enables, ISO
- Trem2 (triggering receptor expressed on myeloid cells 2): enables, IEA; ISO
- Pemt (phosphatidylethanolamine N-methyltransferase): enables, IDA PMID:8344945
- Pltp (phospholipid transfer protein): enables, IEA; ISO

Genes annotated directly: enables, IBA (5):
- LOC134484162 (gamma-aminobutyric acid receptor-associated protein-like 2)
- Esyt3 (extended synaptotagmin 3)
- Map1lc3a (microtubule-associated protein 1 light chain 3 alpha)
- Gabarapl1 (GABA type A receptor associated protein like 1)
- Esyt1 (extended synaptotagmin 1)

Genes annotated directly: enables, IBA; ISO (4):
- Gabarapl2 (GABA type A receptor associated protein like 2)
- Map1lc3b (microtubule-associated protein 1 light chain 3 beta)
- Gabarap (GABA type A receptor-associated protein)
- Esyt2 (extended synaptotagmin 2)

Shown not to apply (1):
- Rs1 (retinoschisin 1): enables, ISO
